Organism: Mus musculus
Source: Gene Ontology annotations
Aspect: molecular function
Evidence codes: IPI physical interaction; ISO sequence orthology

Genes annotated directly (2):
- Efna5 (ephrin A5): enables, IPI with Ntrk2 (occurs in Ammon's horn) PMID:19036963
- Bdnf (brain derived neurotrophic factor): enables, ISO; ISO PMID:1649702

GO term: neurotrophin TRKB receptor binding
Binding to a neurotrophin TRKB receptor.
Identifier: GO:0005169
Parent terms: is a neurotrophin TRK receptor binding
